Organism: Homo sapiens
Source: Harmonizome
curated annotations of genes with biological processes

DFFA, DFFB (negative regulation of DNA catabolic process; Any process that stops, prevents or reduces the frequency, rate or extent of DNA catabolic process. (Gene Ontology, GO_1903625))
PARVA, PDGFRB (smooth muscle cell chemotaxis; The directed movement of a smooth muscle cell in response to an external stimulus. (Gene Ontology, GO_0071670))
TARDBP (nuclear inner membrane organization; A process that is carried out at the cellular level which results in the assembly, arrangement of constituent parts, or disassembly of the nuclear inner membrane. (Gene Ontology, GO_0071765))
BTAF1, WAPL (negative regulation of chromatin binding; Any process that stops or reduces the frequency, rate or extent of chromatin binding. Chromatin binding is the selective interaction with chromatin, the network of fibers of DNA, protein, and sometimes RNA, that make up the chromosomes of the eukaryotic nucleus during interphase. (Gene Ontology, GO_0035562))
E2F7, E2F8, FBXO5 (regulation of DNA endoreduplication; Any process that modulates the frequency, rate or extent of DNA endoreduplication. (Gene Ontology, GO_0032875))
INSIG1, INSIG2 (SREBP-SCAP complex retention in endoplasmic reticulum)
CSRP3, MYH9 (negative regulation of actin filament severing)
MYCBP2 (fatty acid primary amide metabolic process)
IGFBPL1, NOTCH1, NOTCH2, TXNIP (cellular response to tumor cell; Any process that results in a change in state or activity of a cell (in terms of movement, secretion, enzyme production, gene expression, etc.) as a result of a stimulus from a tumor cell. (Gene Ontology, GO_0071228))
CCN3, DUSP12, GREM1, LINC02762, SLAMF8, SLIT2 (negative regulation of monocyte chemotaxis; Any process that decreases the frequency, rate, or extent of monocyte chemotaxis. (Gene Ontology, GO_0090027))
CHAMP1, CXCL13, S100A9, THBS1, TNF, VNN1 (chronic inflammatory response; Inflammation of prolonged duration (weeks or months) in which active inflammation, tissue destruction, and attempts at repair are proceeding simultaneously. Although it may follow acute inflammation, chronic inflammation frequently begins insidiously, as a low-grade, smoldering, often asymptomatic response. (Gene Ontology, GO_0002544))
AGER, FMR1 (negative regulation of long-term synaptic depression)
ADGRG1, P2RY12, RTN4 (telencephalon glial cell migration; The orderly movement of glial cells through the telencephalon. (Gene Ontology, GO_0022030))
GTF2H5 (nucleotide-excision repair, preincision complex assembly; The aggregation, arrangement and bonding together of proteins on DNA to form the multiprotein complex involved in damage recognition, DNA helix unwinding, and endonucleolytic cleavage at the site of DNA damage. This assembly occurs before the phosphodiester backbone of the damaged strand is cleaved 3' and 5' of the site of DNA damage. (Gene Ontology, GO_0006294))
CH25H, CLSTN1, CXCL13, CYP7B1, GAS6, HSD3B7 (B cell chemotaxis; The directed movement of a B cell guided by a specific chemical concentration gradient. Movement may be towards a higher concentration (positive chemotaxis) or towards a lower concentration (negative chemotaxis). (Gene Ontology, GO_0035754))
SLC5A5, SLC5A6 (iodide transmembrane transport)
FXYD5 (regulation of calcium-dependent cell-cell adhesion; Any process that modulates the frequency, rate or extent of the attachment of one cell to another cell via adhesion molecules that require the presence of calcium for the interaction. (Gene Ontology, GO_0046586))
TRPV1 (thermoception; The series of events required for an organism to receive a temperature stimulus, convert it to a molecular signal, and recognize and characterize the signal. Thermoception in larger animals is mainly done in the skin; mammals have at least two types of sensor, for detecting heat (temperatures above body temperature) and cold (temperatures below body temperature). (Gene Ontology, GO_0050955))
MOV10, TUT4, TUT7 (transposable element silencing by mRNA destabilization)
BASP1, WT1 (regulation of metanephric ureteric bud development; Any process that modulates the frequency, rate or extent of metanephric ureteric bud development. (Gene Ontology, GO_2001074))
PAH (tyrosine biosynthetic process)
APOE (intermediate-density lipoprotein particle clearance)
CTSG (biofilm matrix organization)
ATM, STOX1 (cellular response to nitrosative stress)
BAX, CIDEA, DFFA, DFFB, IL6 (regulation of apoptotic DNA fragmentation; Any process that modulates the frequency, rate or extent of apoptotic DNA fragmentation. (Gene Ontology, GO_1902510))
CLN3, OCA2, SLC45A2, TMEM175 (lysosomal lumen pH elevation; Any process that increases the pH of the lysosomal lumen, measured by the concentration of the hydrogen ion. (Gene Ontology, GO_0035752))
HEY1, HEY2, NOTCH1 (arterial endothelial cell differentiation; The process in which a relatively unspecialized endothelial cell acquires specialized features of an arterial endothelial cell, a thin flattened cell that lines the inside surfaces of arteries. (Gene Ontology, GO_0060842))
AQP2, MINDY4, SLC34A1 (response to mercury ion; Any process that results in a change in state or activity of a cell or an organism (in terms of movement, secretion, enzyme production, gene expression, etc.) as a result of a mercury ion stimulus. (Gene Ontology, GO_0046689))
TKFC, TPI1 (glycerol catabolic process; The chemical reactions and pathways resulting in the breakdown of glycerol, 1,2,3-propanetriol, a sweet, hygroscopic, viscous liquid, widely distributed in nature as a constituent of many lipids. (Gene Ontology, GO_0019563))
PDZK1, SLC22A16, SLC22A4, SLC22A5, SLC25A29 (carnitine transport; The directed movement of carnitine into, out of or within a cell, or between cells, by means of some agent such as a transporter or pore. Carnitine is a compound that participates in the transfer of acyl groups across the inner mitochondrial membrane. (Gene Ontology, GO_0015879))

Collection: GO Biological Process Annotations 2025
